Organism: Homo sapiens
Source: Harmonizome dataset DISEASES Text-mining Gene-Disease Association Evidence Scores
Set type: disease
Association: gene-disease associations from automated text-mining of biomedical literature
Measurement: association by text-mining

Genes (11):
CPOX, UROS, FECH, HMBS, ALAD, UROD, PPOX, ALAS1, ALAS2, STS, RNASEH2A

Set: hereditary coproporphyria
OMIM mapping confirmed by DO. [SN]. (Human Disease Ontology, DOID_13269)
